Organism: Homo sapiens
Source: Gene Ontology annotations
Aspect: biological process
Evidence codes: IDA direct assay; IEA electronic annotation; IMP mutant phenotype

Genes annotated directly (4):
- DGKH (diacylglycerol kinase eta): involved in, IMP PMID:12810723
- PLCD1 (phospholipase C delta 1): involved in, IDA PMID:18434237
- PRKCD (protein kinase C delta): involved in, IDA (has input ABL1; part of activation of protein kinase activity; part of cellular response to hydrogen peroxide) PMID:10713049
- PRKCH (protein kinase C eta): involved in, IEA

GO term: phospholipase C/protein kinase C signal transduction
An intracellular signaling cassette that starts with activation of phospholipase C (PLC) activity and ends with the activation of protein kinase C (PKC). PLC produces inositol 1,4,5-trisphosphate (IP3) and diacylglycerol (DAG). IP3 regulates the opening of calcium channels in intracellular calcium store, leading to the release of calcium into the cytosol. Calcium and DAG activate protein kinase C (PKC), which in turn activates downstream effectors. This cassette is often part of the phospholipase C-activating G protein-coupled receptor signaling pathway.
Identifier: GO:0141212
Synonyms: PLC/PKC signaling; PLC/PKC/PKD signaling
Parent terms: is a intracellular signaling cassette
